Organism: Caenorhabditis elegans
Source: WormEnrichr library RNAi Phenotypes WormBase 2018
Set type: genes associated with a phenotype

Genes (36):
- rsr-1 (PWI domain-containing protein)
- lin-39 (Homeobox protein lin-39)
- dve-1 (Homeobox protein dve-1)
- dep-1 (Receptor-type tyrosine-protein phosphatase dep-1)
- mob-1 (Mob1/phocein)
- F26E4.2 (Tnp_DDE_dom domain-containing protein)
- lin-29 (C2H2-type domain-containing protein;Zinc finger transcription factor lin-29)
- lsy-12 (Histone acetyltransferase lsy-12)
- mig-2 (Ras-related C3 botulinum toxin substrate 1;Signal recognition particle protein)
- hpl-2 (Chromobox protein homolog hpl-2)
- dcp-66 (Transcription factor dcp-66)
- elac-2 (Zinc phosphodiesterase ELAC protein 2 homolog;ribonuclease Z)
- mpk-1 (Mitogen-activated protein kinase mpk-1)
- nhr-91 (Nuclear hormone receptor family member nhr-91)
- cdt-2 (WD_REPEATS_REGION domain-containing protein)
- rbm-28 (RRM domain-containing protein)
- hlh-2 (Helix-loop-helix protein hlh-2)
- rsp-6 (putative splicing factor, arginine/serine-rich 6)
- pbrm-1 (Bromo domain-containing protein;HMG box domain-containing protein)
- nekl-2 (Serine/threonine-protein kinase nekl-2)
- lin-15A (Protein lin-15A)
- ham-3 (SWI/SNF chromatin-remodeling accessory subunit 1)
- eps-8 (SAM domain-containing protein;SH3 domain-containing protein)
- din-1 (Daf-12-interacting protein 1)
- sdc-2 (Sex determination and dosage compensation protein sdc-2)
- let-60 (Ras protein let-60)
- let-92 (Serine/threonine-protein phosphatase 2A catalytic subunit)
- dpy-22 (Mediator of RNA polymerase II transcription subunit 12)
- sur-6 (Serine/threonine-protein phosphatase 2A regulatory subunit sur-6)
- uba-2 (SUMO-activating enzyme subunit uba-2)
- ced-10 (Ras-related protein ced-10)
- nhr-25 (Nuclear hormone receptor family member nhr-25)
- rsp-1 (putative splicing factor, arginine/serine-rich 1)
- cnk-1 (Connector enhancer of kinase suppressor of ras)
- hmg-1.2 (High mobility group protein 1.2)
- gon-4 (GON-4-like protein)

Set: vulvaless WBPhenotype:0000698
